hormonebinding
Homo sapiens, Harmonizome dataset GeneRIF Biological Term Annotations

Interacting selectively and non-covalently with any hormone, naturally occurring substances secreted by specialized cells that affect the metabolism or behavior of other cells possessing functional receptors for the hormone. (Gene Ontology, GO_0042562)

Set type: biological term
Association: gene-biological term associations from literature-supported statements describing functions of genes
Measurement: association by literature curation

Genes (18):
APOA1, AVPR2, CARM1, CYP2D6, ELANE, ESR1, FSHR, HFE, HMGCR, INS, INSR, IRS1, LHCGR, NPPB, PROS1, SHBG, TFPI, TSHR
